Organism: Saccharomyces cerevisiae
Source: YeastEnrichr library GO Biological Process 2018
Set type: genes annotated to a Gene Ontology biological process

Genes (10):
- AEP1 (Aep1p)
- CDC123 (cell proliferation protein CDC123)
- MTQ2 (S-adenosylmethionine-dependent methyltransferase)
- PPH21 (phosphoprotein phosphatase 2A catalytic subunit PPH21)
- PPH22 (phosphoprotein phosphatase 2A catalytic subunit PPH22)
- PUF6 (Puf6p)
- SLF1 (Slf1p)
- SLH1 (RNA helicase)
- TPD3 (protein phosphatase 2A structural subunit TPD3)
- YOR302W (uncharacterized protein)

Gene set: regulation of cellular amide metabolic process (GO:0034248)
